# JOUBERT SYNDROME

Organism: Homo sapiens
Source: Enrichr library ClinVar 2025
Set type: genes associated with a disease
Resource: https://www.ncbi.nlm.nih.gov/clinvar/

Genes (51):
NPHP1, INPP5E, PDE6D, FTO, TMEM67, AHI1, SCN4A, TCTN2, CEP120, TMEM138, RLIM, ARMC9, KIAA0753, RPE65, ARL3, CEP104, ATP6V0A2, CSPP1, IFT74, SOS1, RPGRIP1L, ARL13B, TCTN3, B9D2, SUFU,
COQ8A, TMEM216, CHD7, CPLANE1, CEP290, KIAA0586, TCTN1, CC2D2A, IFT172, TMEM237, LMOD3, FAM149B1, TTC21B, B9D1, IFT140, KATNIP, CEP41, MKS1, PIBF1, TMEM231, NPHP3, KIF7, WDPCP, OFD1, TOGARAM1,
TGFB1
